Organism: Homo sapiens
Source: ChEA3 tissue library, skin
Content: genes co-expressed with the factor in samples of this tissue

Co-expressed genes (300):
RP11-554D14.4, AVPR1B, ALLC, RP11-613H2.1, PNLIPRP2, ACTL7B, RP11-97F8.1, RP11-61G24.1, AC097499.2, RP11-434D2.8, AC009969.1, RP11-359P18.8, RP11-12D5.2, FECHP1, BMP15, GSTA6P, GXYLT1P2, DEFB126, KB-226F1.5, RP11-323I14__A.1, OR52P2P, RP11-583F24.4, RPL7P3, MTND5P40, COL6A4P2,
OR52B1P, VN1R6P, AC152010.1, SDR42E1P5, SPINT3, RP11-691F15.1, TOPORSLP, RP11-585F1.8, FLYWCH1P1, RP11-495P10.4, CTD-2501O3.2, RGS21, OR5AC4P, FIGLA, OR5AC1, OR4A2P, RP11-109E12.4, RP11-776A13.2, AC005178.1, HLA-S, RP11-640A1.4, IGHVIII-20-2, AP000567.27, MTND1P5, DUX4L18,
RP11-118M12.2, MTND5P4, RP11-955H22.4, SNAPC5P1, CLUHP8, CTD-2027G2.1, SIGLEC21P, DEFB113, RP11-505P4.5, OR51A9P, SLC9B1P4, CHMP1AP1, ADAM24P, FSCB, RP11-503I22.2, RP11-44N17.2, RESP18, OR2B8, OR4H12P, RP11-690C23.5, RP11-539D10.2, FTH1P27, TRAV1-1, GAPDHP54, TEKTL1,
SPATA31D3, CCDC42, DUX4L33, HMGB3P13, GUCY2GP, RP11-179D22.1, NECAP1P1, SLC6A18, RPS7P2, RBMXL2, SERPINA2, RP11-182E14.1, ADIG, AC103564.6, RP11-536C10.19, RARRES2P11, CH507-254M2.5, DUX4L19, RP11-857B24.2, DUX4L17, IGHV7-81, RP11-242C24.3, OR6C68, VN1R5, GPR31,
OR52I1, RP11-698E18.1, PTCHD3P2, BTNL3, SPATA31D2P, OR2T2, CTF2P, AC079807.1, ENO1P2, FAM27E2, CICP19, CEACAM16, RP13-726E6.2, UROC1, CICP18, SLC22A24, KRT18P2, TM4SF5, OR8A1, GAB4, OR51C4P, WIZP1, CYP11B1, HAPLN2, POLR3KP2,
RP11-1E11.1, PPP1R26P4, EIF4BP4, OLIG2, TBXT, H2AB1, IGLCOR22-1, RP11-719L21.1, CLUHP10, RAX, RP11-846F4.11, GNAT3, KRT18P48, NEUROD4, RP1-85D24.1, TARDBPP1, MTND5P8, RP11-25D10.2, HSPE1P16, AC092568.1, C20orf202, IGLL3P, RP11-281P11.1, RP11-709P2.1, SLC7A15P,
CROCCP1, OR4N2, RP13-395E19.4, FAM177A1P1, HMGCLL1, CTD-2537I9.19, GAD2, RP11-278C7.2, SNX18P24, IL4, FAM90A8, PHB1P2, RP11-77B22.1, CORO7-PAM16, OR10AD1, RBPJL, RP11-501M7.1, HSPA8P14, CR848007.5, DMRTC1B, OR7E86P, GPC5, PABPC1P13, RP11-807E13.3, THAP12P8,
RPS3AP35, OR4K12P, SLC4A9, MLNR, CHCT1, RP11-598D12.4, ARF1P2, UPK3A, OR7E108P, EPX, FAM30C, CSNK1G2P1, ADAM3B, RP11-768G7.1, HMGB3P32, IL27, LMX1A, CTD-2302E22.1, CYP2G1P, CICP16, DOCK11P1, OR2A4, NXPE2, RP11-452K20.1, TEX101,
NKX3-2, TULP3P1, AOX2P, MSGN1, KRT8P46, MYADML2, TRIM43, VWC2L, RP11-511I11.2, CFHR2, BPIFA3, IGBP1P3, TRIM50, RP11-272M24.2, RP11-265D20.1, RP11-474C8.3, RP3-380C13.2, SCGB1D4, GUSBP12, OR4C12, DRD5, TSPY6P, CYP2C44, RP11-408E5.6, FEN1P1,
POTEB3, RP11-690C23.4, DEFT1P2, RP11-496I2.7, TEKT5, OR51A8P, ACSM5P1, WI2-2118C23.2, PCNPP4, SALL4P2, ADAM21P1, RP11-62G11.1, AKR1C5P, PGBP, FKBP4P7, OR4A47, OR52K1, RP11-322E11.6, RP11-98P2.1, FAT1P1, ACTR3BP6, MTND1P4, RP11-111G20.3, RFPL4AP1, CATSPER4,
CST5, RP4-551E13.2, C11orf40, RP11-757O6.7, ACTL9, OR12D1, TSEN15P3, KRT18P50, MTCO3P9, DEFB106A, RP4-810F7.1, ELOCP30, RP11-38O23.7, MTND1P26, CTD-3145H4.1, GOLGA6L5P, PDX1, OR10T2, SPATA31A6, CCT8L1P, RP1-127L4.10, PGLYRP2, OR7A3P, MARK2P15, SNRPGP1,
OR7E87P, RP11-757O6.4, RP5-967N21.2, CTB-60E11.12, SULT1D1P, AC023347.2, AC010141.4, SPMIP7, RP1-90J4.2, UBE2DNL, RPL12P45, RP11-74K11.1, RP13-177J6.3, RP11-536P16.5, HNRNPA3P2, CH17-13I23.2, QRSL1P2, CCR12P, RP11-810P12.6, ELOA3P, CTD-2151A2.3, RP4-657M3.2, OPTC, MTND1P6, RP11-164N20.2

Transcription factor: TCF24 (transcription factor 24)
